# biotin-carboxyl carrier protein assembly

Organism: Homo sapiens
Source: HumanCyc, ConsensusPathDB

Genes (3):
ACACA, ACACB, HLCS
